microRNA set: membrane lipid metabolic process
Species: Mus musculus
Database: miEAA, miRPathDB GO Biological process mature

microRNAs (6):
mmu-miR-125b-2-3p, mmu-miR-148a-3p, mmu-miR-148b-3p, mmu-miR-152-3p, mmu-miR-1960, mmu-miR-201-5p
